# mir-3596

Organism: Rattus norvegicus
Source: miEAA, miRBase Family precursor

microRNAs (2):
- rno-mir-3596a
- rno-mir-3596c
